microRNA: mmu-miR-1954
Species: Mus musculus
Database: DIANA-TarBase v9

Targets supported by HITS-CLIP (254):
Acadl, Gk, Rnf11, Phf14, Wbp1, Aldh1l1, Sdha, Ltbr, Msl2, Rpn2, Dpp4, Chd7, Itsn2, Ptgr2, Ipo5, Rreb1, Brd4, Slc66a2, Ugt3a1, Fam120a, Itch, Tfdp2, Birc6, Wdfy3, Hbp1,
H2-D1, Ptbp3, Nr2c1, Rab11fip1, B230219D22Rik, Pls3, Zfp507, Agxt2, Ehmt2, Osgin1, Lpin2, Upf1, Cyp1a2, Ppme1, Plg, Flnb, Steap4, F10, Slc19a2, Polr3k, Riok2, Snap47, Fh1, Tek, Hsp90b1,
Ndufs4, Lgals3bp, Ogdh, Otc, Tnfrsf11b, Stxbp5, Scaf11, Tinf2, Mkln1, Qsox1, Cdh2, Pxmp2, Cyp2c54, Nelfb, Mfsd1, Fignl2, Ddi2, Igfals, Adam10, Hspa4, Atp2a2, Dnaaf9, Ivns1abp, Sall1, Ptbp1,
Kdm2a, Flrt2, Bcl2l2, Usp34, Suox, Bltp1, Dnaja2, Anapc11, Fam20c, Tkfc, Hcls1, Hcfc1, Fn1, Arl6ip1, Naa35, Tm2d2, Baz2b, Sos1, Mtmr10, Gadd45b, Hpd, Bcap31, Zbtb40, Smc1a, Clasp2,
Snx1, Ppp1r12a, Abcg2, Plaa, Asb13, Arid5b, Wdr48, Glrx5, Sptbn1, Phtf2, Dnajc13, Slc39a1, Man2a1, Grb7, Rap1b, Ncoa3, Phyh, Sp3, Hyou1, Mief1, Serinc5, Rrbp1, Ppm1a, Cpq, Yme1l1,
Dll4, Gorasp2, Rraga, Tcaim, Riok3, Lhfpl2, Ipo7, Ghitm, Fbxl5, Naa60, Snrnp200, Otud4, Nr1d1, Nedd4, Calr, Elk4, Pip4p1, Gbf1, Efcab14, Sf3b5, Kpnb1, Tsg101, Arhgef37, Brwd1, Adhfe1,
Hipk1, Lrwd1, Vps37c, Isoc2a, Arf4, Pdlim5, Slc25a20, Gstz1, Hsd3b7, Sdhb, Ifrd1, Nectin3, Prrc2a, Kat8, C6, Ppargc1b, Mbnl1, Snd1, Ltv1, Qrich1, Tspyl1, Tspan31, Bpgm, Ap3d1, Tmem161b,
Lrpprc, Pld3, Gpr39, Ier2, Plcxd2, Atxn10, Prodh, Sdc2, Hc, Wdr7, Fga, Pkp4, Tnrc6c, Oat, Kank3, Trim32, Sec24d, Cpeb4, App, Zfyve1, Diaph1, Twf1, Slc11a2, Pcsk6, Gulo,
Txnl1, Eif2b4, Sdc4, Slco1a1, Pan3, Canx, Dctn1, Kmt2a, Aamp, Ep400, Cth, Iqgap2, Zw10, Sec24c, Lpl, Naxd, Brd2, Marf1, Rars2, Osbpl9, Slc35d1, Esr1, Lrp1, Midn, Fam3c,
Ak3, Camta2, Usp40, Brd10, Slc25a51, Herc2, Foxa1, Creb3l2, Hectd1, Actb, Akap13, Sptbn2, Fem1a, Cox14, Hectd4, Epas1, Acsm1, Angptl4, Cyp7b1, Paqr9, Hacl1, Cdk19, Gprin3, Dcaf8, Zmym6,
Cobll1, Ostc, Hadh, Nucks1
